Meckel syndrome 9
Homo sapiens, Rat Genome Database disease ontology annotations

A Meckel syndrome that has material basis in compound heterozygous mutation in the B9D1 gene on chromosome 17p11.2.

Identifier: DOID:0061294
Synonyms: Meckel Syndrome, Type 9; MKS9
Parent terms: is a autosomal recessive disease; is a Meckel syndrome
Evidence codes: IAGP association of genotype and phenotype

Genes annotated directly (2):
- B9D1 (B9 domain containing 1): IAGP from ClinVar; IAGP from OMIM; IAGP from ClinVar PMID:17576681; 3 more
- PRMT9 (protein arginine methyltransferase 9): IAGP from ClinVar PMID:25741868
